Organism: Homo sapiens
Source: GTRD 20.06 (part 5 of 7)
Method: at least one ChIP-seq meta-cluster of the factor in the promoter, -1000 to +100 bp from the transcription start site

Bound genes, continued:
ANXA2R ETFDH TMC8 PTPN7 NUDT7 IL22RA1 ZNF335 PTH2 GALNS GDPD1 TGIF1 NKX3-1 PRDM16 PHB2 SNX29 WNK2 MIR6790 SLC25A15 RPL23AP79 ELAVL1 ASRGL1 SLIRP-OT1 DESI2 AL137009.1 SPIN4
ART3 FAM131B-AS2 PHTF1 RNA5SP122 ENSG00000241532 ZCWPW1 AC015712.1 RBM45 MED18 NXT2 AC073842.1 CCDC87 SREK1IP1 MGST2 ZMYND8 ADPRM VWA1 IFITM5 RASD2 FPGT-TNNI3K ROR1 ZNF438 SLBP UTP6 PTPN23
ENSG00000272562 ENSG00000271071 LNCOC1 EMD PPP1R15B RAP2C TUBB3 NMRK2 TMEM210 OSBPL5 IGSF9B COG6 STRN4 CATSPER2P1 MOGAT1 ENSG00000279865 ENSG00000251204 FLOT1 LOC101927040 COL5A1 PPIP5K2 MVK MYO1C MIR150 IL1B
FAM157D F13B VAMP3 CNKSR3 CEBPA-DT ALDH1A1 ENSG00000265982 TUBGCP3 TBL1XR1 RN7SKP37 GKAP1 LOC107986277 PTGDR MT-TN ENSG00000205622 SLC1A6 MCU ENSG00000228043 ME3 AL355075.3 THBS1 CATSPERG TMEM63C SCML1 PTX4
CLIC5 ABR DUSP13B MYO5A GLYCTK MTHFD2 PIM3 SNX6 HDAC7 ATOH8 PRTG FDFT1 ANKLE2 RBAK SMIM19 CFAP206 ENSG00000257935 AC004706.1 AQP5 ARHGAP23 KLF3 PITPNC1 POU3F1 CALCB MYCL
ENSG00000278106 LINC02608 ATP11A-AS1 GMCL2 LINC00926 ENSG00000120709 MB21D2 VANGL2 PHACTR2 ENSG00000279143 AFG2A CEP95 GATA3-AS1 DPY19L1 RN7SL752P SPATA2L ACTN3 ZC2HC1A CHSY3 TRAF1 NAT1 AHNAK2 ENSG00000238268 CLU SNF8
PSMG4 TENT5D ZBTB11-AS1 ENSG00000279393 HMGN3-AS1 LIMS2 ARHGEF15 MASP2 AC009570.1 TAF1A-AS1 CFDP1 EFNA4-EFNA3 FALEC SOX14 TUBGCP4 ENSG00000275387 LURAP1L SNAI1 AC129492.2 NICOL1 LOC105370047 TPRN ZDHHC9 TXNRD2 MED17
BLOC1S5-TXNDC5 TUT7 ICA1L RNF157 ENSG00000224897 ENSG00000228175 ST7-AS1 ENSG00000236269 SNX17 RNU6-287P ADSS2 HCFC1R1 HLA-DRA ENSG00000227508 LINC00484 ENSG00000254929 SH3BP5L C2orf42 REXO4 TIMP3 MPPE1 ENSG00000274167 THAP1 WDR19 ENSG00000125514
HINT2 MYO10 GFPT2 LARS2 GLI2 LOC105372321 RBM8A STAMBP ENSG00000229931 PAPLN VMA22 BCO1 PPRC1 COX7CP3 CCDC85A ARL4A CTAGE10P AC004233.2 ENSG00000253653 COL7A1 ENSG00000277072 MIR584 ZNF284 ENSG00000227540 ZNF555
NMRAL1 TYK2 ENSG00000273217 ZNHIT2 LINC01144 GZF1 TCTA SNTA1 LOC112268173 ENSG00000274874 AL359710.1 OMA1 MORC2 NOXA1 CACNA2D2 SESN3 NFXL1 MPZL2 SCN8A AC005759.1 ZFAND2A-DT POFUT4 ENSG00000230061 MYOF ZBED4
ANO9 AL590822.1 MIR662 NAT16 AC132872.1 GUCY2D AVEN AL353771.1 ZNF264 AC083880.1 TXNIP HBP1 TUT1 GPR108 PIAS2 NSD3 UBE2L3 WNT2B RBM15-AS1 SEM1 TRBJ2-6 CCAR2 SIRPA TMEM92 GVQW3
NUP153 CABCOCO1 MPV17L AL354824.1 RN7SL535P POLRMT LOC101928093 ENSG00000243974 POMK GUSBP2 TMEM106B ENSG00000230630 JUP ENSG00000251015 CDC42SE2 LRRC14B ACOX1 HFE MDP1 IGFBPL1 CCBE1 ENSG00000258168 DLD STOML1 NLRP14
LOC105377155 ZNF536 CACNA1G-AS1 ENSG00000277511 AC005609.4 LYSMD4 RCAN2 ABI3BP ARHGDIA LINC02525 ITM2B ITPRID1 ZXDA PAQR9-AS1 ENSG00000255595 TBX6 AC093503.1 GMIP AL355994.3 ACP2 OTOG AC106795.3 TAC1 RBCK1 C9orf43
PCDHA3 SRY POLA2 NCR3LG1 DDA1 STEAP2 ADGRF4 SLC25A5-AS1 PIGK ENSG00000213120 NME5 NEUROG1 HGD LYPD1 LINC01287 RNU5D-1 RTN4 ACTG1 FNDC3B GLA LINC02236 ASAH1 YIPF4 ZSCAN31 NFE2L1-DT
MIR4787 GALE STX18 STAM NXPH2 LRRC37A5P AL354893.2 DHX29 CSDE1 SCCPDH PRKAB1 NME1-NME2 FBLN2 KARS1 NDUFA8 PPP2R3B DNAJB12 ADH6 ENSG00000249679 IFT70B ENSG00000261002 PCDHB2 ANKRD26 AC103739.1 CYP2A6
GRPEL1 P3R3URF-PIK3R3 KCNQ1 LINC01029 ADGRG5 ENSG00000269588 ENSG00000279672 ENSG00000273677 POU2AF2 ABCC5 SH3GL1 GEMIN4 AC034102.6 ENSG00000253893 MIR181C B3GAT1-DT ASH1L ENSG00000237786 ENSG00000235189 TEAD4 GRK4 DAGLB SYNE1 C1QTNF9B SCTR-AS1
FOXD1 PDLIM4 BTG2 AC026347.1 RSPH9 AR ADCY1 LRP3 ZNF213 ENSG00000230154 GNAT2 RNA5-8SP2 PEA15 NBPF12 AGXT ZNF711 ENSG00000263063 ENSG00000259238 TMEM208 RGMB-AS1 PRDM5 TUSC1 INTS5 LOC105371824 FN3K
CLCNKB STON1-GTF2A1L PCLAF B9D2 VMAC KIF3B HAPLN4 LTB4R FEM1C MLF1 MATK CEP76 AC137579.1 ENSG00000184414 ARL10 CACNG6 LLGL1 ENSG00000198211 AL020997.2 TLX2 ENSG00000283143 RUSF1-DT MPV17L2 NMUR1 RAB30-DT
CDON ETV6 SDHAF1 SNHG25 LINC02774 KANTR SLC25A10 LOC101928053 ENSG00000260281 ANKRD36BP2 IFT172 SNORA64 BRWD3 RPLP1 ARIH2OS GNRHR2 JPH1 AKAP9 SSBP3P5 DPY19L2P5 Y_RNA UBE2Q2P2 SOWAHA ENSG00000234062 POLE2
JMY NMRAL2P MIA2-AS1 Z93930.2 SMG1 ENSG00000124224 RRP12 SOCS1 DDC KDM8 NDST1 SDCBP2 GRIA2 ENSG00000267383 ENSG00000267583 ZNF608 BLACE TM7SF2 PYURF STIMATE MRPL55 ENSG00000267858 ZNF542P GLIS3 BCL7C
RHBDF2 EPHA5 CEP43 MIGA2 SMIM29-AS1 E2F1 ENSG00000225746 MSH6 USP12 ENSG00000260742 MBNL1-AS1 LINC01132 LHX9 TLR6 ATXN7L3 SYNE1-AS1 NIT2 HOMER3 PRPF40B DIS3L PALM3 TADA3 UGT2A3 MIR7-3HG MIR3153
ZNF302 RNU6-696P ENSG00000174840 SPEF1 IL4R ZNF417 AC084018.1 LINC00652 NKX2-6 ATP5MC2 EZH1 DTWD1 TSPAN7 HLA-DRB1 TACC2 CENPA LRFN4 OPCML DIRC3 C1orf56 ENSG00000230201 PCLO TACC1 ENSG00000266904 GUF1
CD59 ENSG00000250362 LOC105369147 AC121338.2 GATA6-AS1 AL049780.2 PHOSPHO1 APOL2 LOC105371062 SH2B2 TMEM242 PCDH9 PVR POM121C MYL12A SERHL2 ENSG00000283233 CCDC30 GOLT1A MACROH2A2 ENSG00000260328 VIPAS39 FAM187A HMGB2 SLC13A5
GATAD2A FSIP2 SELENOM ZC3H7A ENSG00000233656 AL596094.1 ENSG00000283663 GALNT10 ENSG00000268723 RAB3C AJM1 OGG1 PPP4R1 LOC124903398 ABCC8 RIC3 ENSG00000238221 FASTKD4 GNAI3 TESK2 ENSG00000260475 LOC110467521 RBPMS CLCN7 ZKSCAN1
TFE3 ENSG00000231648 CALR ENSG00000250106 POLR2J ENSG00000280161 CUL5 ENSG00000259984 CAMK2D UFSP2 ADAMTS10 PIK3AP1 ACSS2 ADRB1 NANOS1 ENSG00000258038 AC010729.2 ENSG00000279362 APCS RMRP LRIF1 SCAP RPL17P3 SAPCD2 ADCK1
MIR6776 ENSG00000268157 ENSG00000271192 TXNRD1 AC108693.2 SELENON CALU GDA CALHM2 C18orf32 RNVU1-28 TRAPPC2B ZNF321P LIMK2 NRGN LINC01399 CLIP2 AC080013.5 SOS1 PHAX AC015726.2 VPS33B LINC01806 DMTF1-AS1 PRR18
LOC100129434 TP53TG1 PSEN1 CSF2RA ADAMTS7P3 MAD2L1 PRDX1 MND1 LOC101929494 ARHGEF28 ENSG00000186301 BARHL1 LOC124903031 ENSG00000255292 PUS1 AREL1 ENSG00000257622 EXOC3L2 LOC124909425 AC068389.2 TBC1D12 NOC2L AC079305.3 ZSCAN29 HAUS7
SMYD5 SLC22A11 ENSG00000226933 NSG1 NUS1 ITGAV BCYRN1 ENSG00000240477 CYP2R1 ENSG00000254812 AC074050.2 HPS5 ENSG00000280302 TCP1 INTS6L SOCS3-DT ENSG00000214646 FLACC1 AL357140.2 ZNF319 ENSG00000258457 DUSP12 NKX2-3 MID1 LOC112268198
GIN1 MAGEC2 UBALD2 AJ011931.1 CYP51A1-AS1 ZNF662 DRC8 CHRNA1 TIGD2 AC005381.1 GOLPH3 ENSG00000278886 ENSG00000277269 NKRF SNX8 AMER1 AL138995.1 ENSG00000269181 LGI4 AL592464.2 ATP6V1B1-AS1 EHHADH DGKE PICART1 KLHL5
BX539320.1 LOC124906195 EIF2AK2 ENSG00000225938 CSTF2T ENSG00000277288 PLS1 PIK3R2 CARF ANXA7 ZNF8-ERVK3-1 ZNRF2 EWSAT1 ZNF726 ENSG00000280332 LRRC49 GRIK5 ERBB4 SULT2A1 RABGAP1 DPY19L2P2 MUL1 TRAM2 MFSD6L FRS2
C3orf86P WDR74 FGFR1OP2 RNA5SP298 CDH13-AS2 ENSG00000151611 AC010271.2 RXRB MIR433 CPEB2 CHRNA4 GTPBP6 ANAPC1 NCF4 THAP4 FLRT2 AC108102.1 LINC01347 ENSG00000272894 LYPD6 C12orf75 SMC6 SLC44A4 AC020659.2 ENSG00000232044
SULF1 MAGI1 SUV39H2 ENSG00000255050 GOLGA7B TMEM38B ASB10 VWA5A DPP9 ENKD1 ATP8A1 MCRIP1 ENSG00000234761 TMEM234 HBA1 SEMA6C TAFAZZIN AL355803.1 MZB1 RAET1E-AS1 LRGUK BRAF TTC14-DT APC BORCS5
JUNB ENSG00000267173 RNU7-160P TLN2 AC002470.1 SLCO5A1 PPM1N SPIRE2 CWC22 ENSG00000233854 PPM1J ATP6V0D2 ENSG00000225506 PARP4 ENSG00000268107 AC019257.2 RAB34 FBXO48 LOC124904478 AC009065.7 BCL2L2 TMEM200A AC010997.5 CIDEC CSTPP1
PHOSPHO2 SAMD8 KALRN ENSG00000237980 AMDHD1 ENSG00000228816 RNU7-124P KBTBD4 RPS11P5 CDC5L SGPP2 ADNP2 SNX16 LINC03014 GABRG1 PNMT RNU6-826P LETM2 RGS7 VTI1A BEGAIN ENSG00000271200 KLHL7 ENSG00000270069 ENSG00000230955
GK SYNDIG1L ENSG00000254518 ENSG00000269038 DLX5 ARHGAP6 CETN3 EBF1 PEX6 KLHL17 SYNJ1 COX10 DNAI3 PRKCD PCYT1B AC145124.1 RTL8A UBE2W AL445685.1 KCTD19 BMS1P4 SNORD3J LOC101927572 ENSG00000248503 ENSG00000279815
AVPR1B-DT ZNF142 SOWAHD MMP16 ENSG00000282718 CDADC1 GNA15 SMIM7 AL732314.6 HUS1 PCDHGB1 AFG1L MDH2 CD47 POLR2F ENSG00000269014 SLC25A24 RCBTB2 FSTL4 ADAMTS6 LOC729732 MRC2 ENSG00000279257 HOXB-AS1 AL162591.2
HES6 HYI CD69 RBM24 ADAM3A EEF1AKMT3 ZKSCAN2-DT LINC01664 POLE GPS2P2 HDAC9 TCEA3 TNFRSF25 AC051619.4 PASK ENSG00000263958 DDI2 ENSG00000279569 KCTD20 RNA5SP501 SDC4 MID2 MANF CSH2 WNT2
KLHL12 LINC03052 ENSG00000259003 CYP2AB1P MAGEH1 KMT2C BUD13-DT ZNF84 JAG2 EIF4A3 NXPE3 ZNF701 SLC2A10 TIMM17B LOC105371789 CHIT1 UBE3D EHMT2 ENSG00000198106 SIX2 AC108865.1 MFN2 CENPI BTG1 ENSG00000267303
SLC38A3 YTHDF3 SPSB4 ENSG00000227543 IL17RD MEIOC GTSE1-DT ENSG00000274836 CLEC3B CMTM3 RN7SL621P C22orf23 PTCD3 DCAKD INKA2 ENSG00000279996 ITM2A SERHL GPR35 MTOR CD300LF CEP57L1 ZNF222 GAL PC
G0S2 RAB3D TAGAP SERPINB8 THOC5 COX15 GPR3 CHCHD2P1 LRRC37A6P PHF11 SLC2A4RG INPP1 SH2D5 RPL28 CCDC141 SLC9A7 DRC1 MED22 SLC27A3 TIMELESS LINC02798 WSB2 HSPA2 LOC730098 SMARCA4
ENSG00000283563 SLCO3A1 GPR12 LINC03135 SLC67A2 AUH UBE2Q2 AC009495.3 TMEM230 P3H3 PFKM MAP3K4 ENSG00000250507 PPME1 ENSG00000279859 HSD17B4 SMCO4 TRIM3 CCNF GNAL ZSCAN25 ENSG00000237517 SIGMAR1 TOMM34 AC020928.2
AKIRIN1 GRM6 PLPP6 DDR2 AL136131.3 CRIM1-DT ENSG00000228430 LOC124902108 ZBTB6 RCAN2-DT SAXO3 KTN1-AS1 PICALM CCDC88C-DT C2orf92 WWP2 PET117 LOC124905013 RN7SL521P LINC01694 ZNF891 AC009127.1 ENSG00000257649 GRK3 PSPN
WDR5B GALM AC012313.7 TWF2 AGBL5-AS1 RIOX1 MIR7977 AC135178.4 ZDBF2 AQP7 ENSG00000279576 PDPR2P GYG2 ELAVL4 HRAS TDRG1 CASP1 MCF2L2P1 FABP5P3 TAMALIN ENSG00000267059 ENSG00000228252 AC020978.4 GLRX3 MIB2
LOC105378482 ECHDC2 CDK11B HLA-F-AS1 ZNF551 LOC124900372 ENSG00000258595 PRMT2IP HEG1 C1QTNF1 EI24 ZNF485 SOX3 CELF5 D21S2088E UROC1 SDHAF3 SNX18 COTL1 VPS37A ARMC10 DNAJC19 ACSF3 NDRG1 GJB7
SIGLEC10 BAAT ENSG00000275294 KIFBP RALBP1 SERINC5 MCMDC2 LOC105369558 AP1S1 MANEA-DT AL117379.1 IGSF1 UBFD1 ITPA IMPDH1 DNAJB5 MIR4705 PLXNC1 MIR1-1HG ENSG00000279879 SMU1 ACADM MRTO4 WDFY3 KCNB2
CLK3 SNORD60 FAM20B FLJ33534 NNAT ENSG00000255145 NR4A1 MUC3A MRM1 MIR4520-2 PCP4L1 CCDC60 MAK YEATS2 CARD11 XPO5 AC013731.1 TFCP2 VPS11 FTCD RN7SKP114 MPHOSPH9 ENSG00000176882 OXA1L-DT FAM193B
DHRS2 GPR61 PLVAP TRBV7-3 B4GALT2 ARID5A TMEM274P CD37 FKBP1A HROB ENSG00000261227 SVIL-AS1 ENSG00000267827 TNFRSF11B PLA2G6 SUSD1 ANAPC4 AC084864.1 CDC50B IDH3B TBC1D5 FANCG BID SETD4 ADIRF
RBM44 BEND7 BTF3 ENSG00000283201 ENSG00000236939 ARRDC4 AC073263.2 ENSG00000275645 SGSH AP001893.3 SEMA6D ENSG00000278050 DGKZ FGF5 RPL22L1 PRSS35 MSX1 NSD1 NEUROG2 CYB5R1 PCYT2 ENSG00000264058 CPT2 YBX2 POLR1A
TTLL7 GATC TGILR TSPOAP1-AS1 ENTREP3 ENSG00000225511 APCDD1L-DT CYP1A1 MIR145 RCBTB1 GCC1 ENSG00000270316 HNRNPUL2-BSCL2 GNB4 RAD54L MAFK LCMT2 IRAG1 CDC42EP2 ISYNA1 MLH3 CEP44 LOC100287148 TBCA CASD1
ZNF92 LINC02772 CD3D AC016738.1 B3GALT5-AS1 PHF1 PDK3 ENSG00000263345 SACK1E DEPDC4 USP46-DT ENSG00000248127 PTX3 PRKCSH ENSG00000278144 FZR1 ENSG00000280003 CKAP2L AC099343.2 ENSG00000213362 ZCCHC10 MN1 SRFBP1 ISL1-DT FGD5-AS1
GAR1-DT MS4A1 EGR2 CHEK2 ATP1A3 MYO18B DROSHA KLHL2 TENT5C-DT AGBL3 MLLT1 WDR31 NR5A2 AL353803.4 ADGRG1 CALML6 PRKG1 GUSB NT5DC3 NEURL3 ENSG00000251184 RSPO2 PNRC1-DT AC009148.1 ENSG00000229334
AC078883.2 SMPD4BP MDGA1 ENSG00000269153 WRAP53 AC127002.2 ENSG00000260714 MTM1 MFF MIMS2 EPHB4 AKAP10 PSMB1 ENSG00000254791 ARHGAP35 AC090912.1 PIGM CAPZA2 RAP1B AL139383.1 LINC03011 USP19 AC135782.2 ENSG00000215802 ENSG00000254780
APOO ENSG00000238279 CHAT NPTN VASH1 GUCY1A1 CTU1 XRCC5 HMGB1 PRAF2 GDF7 FEM1AP3 PHYHIP TYW5 GGPS1 ENSG00000282527 ENSG00000267179 MEST SNX13 METTL2B ZNF564 LINC02899 SHPRH DENND4B MCRS1
LIN7A CHI3L2 STK10 ATXN7 ENSG00000180071 ZNF467 AC114730.2 KIAA0753 CYTH3 MED15 AC091045.1 AAGAB TRMT5 ENSG00000229766 MIR6090 AC011498.3 CR559946.1 AL160313.1 CHID1 ADAMTS19 ENSG00000255568 NCAPH ENSG00000273270 ENSG00000249085 GARIN5A
AGO2 EFHC1 PPM1K POLR1B AQP11 DZIP1 YLPM1 ST6GALNAC5 IL1RAPL2 CRIP1 EDNRA C1orf50 ST13P17 ENSG00000283138 GSTM3 ENSG00000283396 UBE2N GRIPAP1 RALGAPA1 WDR86 RETSAT MRPS12 KCNE4 SYVN1 ADD2
SNX24 NUP35 ARSA NDUFA10 ENSG00000203804 AKR1D1 POLD1 NEXMIF ANKRD35 AOAH MIR106AHG SLC71A3P ENSG00000259171 CYTOR AC016700.3 ENSG00000213650 CCDC122 ENSG00000248461 SNORD62A ENSG00000283467 PLK2 MTX2 SPEF2 MBTD1 SLC35B1
LGALS3 SLC25A44 AL163953.1 ENSG00000267699 SLC38A5 CDK18 NUPR1 DTX3L STAB2 PTPRK ENSG00000233190 UBIAD1 TMEM161B-DT MIR378A SMC4 DPH6-DT MIR6815 PITPNB MIEN1 KATNIP SEC16A KLF7 AC093904.1 RAD52 LBX1
PRAC2 MYCN TMEM144 RFX1 ZNF24 PRUNE2 IRAG1-AS1 AL645608.8 IGLV2-23 FEM1B SLC2A4 RAB3IP GRIN2D CDK5RAP1 EPIST HES2 MIR6825 STON1 AC010761.2 SLC6A19 PCMTD1 EPS8L1 ENSG00000259747 ZNF468 ENSG00000280326
AC018653.1 IL6ST ENSA RN7SL248P PRKAA2 TAF1C FBF1 RBP4 SDC2 LOC101929270 TBCK AC127029.2 IZUMO4 MYL12B MIR5093 ACACA FNBP1 INTS3 SCAND3 TMEM86A LOC388282 TSPAN9 TIGD6 STBD1 PDCD4
TIMM13 PHLDB3 TP53I3 ENSG00000265690 RPL23AP5 GTF2IP4 CCSER1 KCNH3 STT3A-AS1 RN7SL453P ZDHHC14 CATSPERZ MIR3142HG GPR4 MTRES1 MIR6726 ENSG00000279372 ITPRIPL1 AC005291.2 AC103724.3 LRIG2 NAV1 KIF22 RUMY4 MORN2
RPF1 HAMP SHMT2 TMEM200B ENSG00000273249 ENSG00000244879 CSRP2 PLPP7 MAP4K2 MIR6781 RNA5SP242 BCAP29 NSUN7 TMEM256 PSMB2 SLC4A3 KANK2 CCL3 TEX14BP ENSG00000231584 ZNF512B FOXJ3 CAB39 DMTN CACYBP
Z99774.1 GRIK3 RPS10 TRAJ47 MYL5 ZIC5 GLT8D2 ENSG00000265028 RPL7 NCAM1 GEMIN8 C2orf68 ITGA2B ZNF251 FGF3 MIR3199-2 U2AF1 TGFB2 KLC4 CAP1P2 SLX4 RTKN ENSG00000230216 ELF2 KCNC4-DT
SNTG2 BCKDHA AC025810.1 AC015819.2 SND1 ENSG00000255966 C5AR1 CATSPERE RLIM LSM1 PLPBP LINC01126 LOC100289568 TMEM105 UNC93A UBL3 FIGN SEMA5B SFR1 CRABP2 MRS2 CKMT2 CRPPA-AS1 ENSG00000254348 TMEM52
ENSG00000259533 ENSG00000256206 ENSG00000232057 DNMT3A ENSG00000244573 CHCHD5 AC091212.1 CDR2L ENSG00000272145 PUDP KDELR2 NR1I2 NSG2 TTC6 LINC01275 SPOPL BBIP1 ITGA2 SLC35A3 COL6A4P1 TRAPPC6A MAP3K3 ENSG00000255669 PPIE COX6B1
AL445288.1 ING3 LINC01353 GPC6 TOGARAM2 ENSG00000258469 ENSG00000261459 MYRFL TK1 MBNL2 LINC01890 RNF150 MIGA1 ASB16 ENSG00000279886 LINC02590 DSTN ZFYVE1 AC092171.2 AC079336.4 AC242842.1 RN7SL454P GCFC2 LANCL1 TOMM20
HDGFL3 ENSG00000204055 IAH1 ENSG00000283528 LEPR MIR34B XPO4 ENSG00000261423 LOC100287808 RPL24 CDK2AP2 KDM6A PSMD14-DT CNGB3 COPS8 TET3 AL365356.3 ALOX5AP PLRG1 RPS17 RNU6-951P TTC22 RNVU1-3 ZNF398 ENSG00000255432
DRD1 SDHD PTPN22 LDB1 ZNF702P TLCD2 MIR4659B TK2 PCYT1A RPL26L1 NPC2 ITIH4 MPPED2 AL663074.1 IFT25 PDE6G TBC1D1 ENSG00000258653 ENSG00000215464 LOC105372725 OASL ENSG00000267376 MAPK15 ARHGEF19 LOC101928782
ENSG00000273062 TMEM168 ENSG00000280530 VWA3B ENSG00000154874 LST1 ENSG00000272888 TMEM232 HAS3 CTDSP1 LRCH4 HAPLN3 ATP5MK PRMT1 ENSG00000226976 ETV4 CLGN RGS22 ENO4 OLMALINC MIR375 BYSL TIMM50 ENSG00000273674 PEX11G
SGTA ARHGAP8 ACAT1 FOXR1 RAB2A NUP98 RGL1 CCDC149 BCL2L12 GPR21 TAOK3 ENSG00000249330 LINC00886 FAM181A-AS1 CHST12 CDAN1 SLC25A28 ODC1 ACAT2 ACKR1 NOP53 ZNF528-AS1 PLSCR1 TMEM127 ACTL6B
CARD8-AS1 ENSG00000233255 MIR4634 PTPRT-DT DCLK3 ADNP MIR3649 PKNOX1 LOC105372705 GLOD5 ZNF778 ENSG00000271888 SEMA6A-AS2 MT-TS2 ENSG00000255441 AC110285.4 KLHL36 CST7 AC005614.1 EIF2B1 HCG20 PIGS ABHD13 ATP5ME DKKL1
AC051619.8 CDK5RAP2 AZGP1 CYP4V2 ADAMTS14 CCDC27 MLLT10 ABCF2 LRRC17 NCKAP5L ICMT-DT AC008760.2 E2F3 ABTB3 ENSG00000251445 AP5S1 FLNC-AS1 NUP107 ENSG00000256155 ENSG00000272772 SLC2A9 LRRD1 LOC105371773 FGF17 CTC1
MTERF1 VPS35 ANO10 NR6A1 AP000282.1 RADIL RFX4 MED31 LIMK1 AL136309.4 FAM86C2P TEX261 ENSG00000272205 TFB2M ARMCX5 COL9A2 CLDN5 HNRNPH1 PCNP PCK2 ENSG00000133961 NPTX1 LGMN IPO11 GOLGA6L17P
ENSG00000215483 RSRP1 ENSG00000281162 MEGF10 RN7SL105P C1orf122 PPP3R1 ENSG00000260702 DAPP1 ELFN1-AS1 VASH2 VAMP4 PLXNA1 FBXO2 DYNLT5 IFT80 SHLD3 LRP2 NQO2-AS1 ENSG00000279689 GPR199P FTCDNL1 ATP6AP1 ENSG00000269646 PRKAR2A-AS1
CBX8 LINC01089 NT5DC2 DST DRC4 ATP6V0E2-AS1 YWHAQ FHL3 AC010273.3 ZNRF3 SATB2 TPM4 SNORA16B OR7E28P SLMAP TRIM14 GRM4 ENSG00000155070 COMMD8 AL031123.2 ENSG00000235636 BRI3 FGFR1 TMEM147 ZNF174
RPL11 AC010761.5 TSKU ENSG00000237298 ARHGEF7 ZNF429 ENSG00000241318 MRPS30-DT TMEM123-DT TMEM18-DT MROH8 TNRC6A HASPIN TMEM82 NEMP1 LRRC59 TRDMT1 ENSG00000248861 AC136475.7 UNC13A THSD7A RECK TPST2 DNM1L RARS2
MT-TA LOC124902105 EVX1-AS PFKFB3-AS1 NOC3L LINC01876 ENSG00000272834 RNU6-952P LIN28A ARAF ENSG00000232022 PENK ENSG00000258636 SLC35B2 COQ6 TRIM16 ENSG00000132204 YIF1A SAMHD1 TOB2 LOC105372524 DHX34 IGFBP6 ENSG00000236816 TCEAL9
AC027644.3 WDR93 TAX1BP1 USP11 ENSG00000237264 ENSG00000267797 ENSG00000277922 SORBS3 AKR1A1 ENSG00000269139 RIDA SYT8 ENSG00000228158 HSF5 SLC66A1 RUVBL1-AS1 MRNIP CISD1 RREB1 IL11 RAG2 H2BC18 TAF5L ENSG00000263146 ENSG00000258017
ENSG00000213133 ZNF268 SLC12A2-DT LOC124900375 HAP1 TLNRD1 IFI27L1 SEMA3A GDF1 NBEAL1 AC126773.6 ENSG00000226419 CORO1B ZNF747-DT FIRRM OLA1 ENSG00000282995 EZR AJ003147.1 DBNL KRT18P20 ATAD5 ENSG00000255872 ENSG00000249079 MIR762
ENSG00000249209 MRAS N4BP3 RBPJL PPP1R3D ATP7B LY75 NUFIP2 ICAM2 AC010913.1 MIR7152 MORC1 DLGAP2 MIR152 BCL3 PRDM4 PSMD12 BRK1 MIR125A CCDC57 TMX2-CTNND1 AP001160.2 VIL1 RN7SL850P HACD2
TTYH1 HIVEP1 LINC02724 AC074135.1 TUBA8 MDN1 NAF1 HRH3 PLCB4 ENSG00000267385 WDR46 OMP DHRS3 STX6 GALNT3 LINC01503 SPATA13 PRKAR1B-AS1 UEVLD HERC6 NELL2 CD164 ENSG00000245526 ENSG00000265342 ENSG00000254762
TRIM4 TSSC2 AC006449.2 C1S MAPKAPK2 ATP6V1G2-DDX39B AC009336.2 CASC11 ENSG00000260657 DIS3L2 SUCLG2-DT UTP3 MIR3691 N4BP2L1 ZDHHC23 RNVU1-19 ENSG00000268230 DIPK1B DLL3 LOC127814295 BCRP2 LRRC36 GOSR1 MYOM3 SNORA80B
PTGR2 LRRC45 KISS1R SPRTN AIG1 MLXIPL CDK1 TAF11 SH3GLB2 GALNT18 RPL34P17 IFT57 COMMD9 KBTBD3 GAPVD1 RICTOR CIMAP1B LINC02453 C19orf84 ENSG00000266184 ENSG00000254064 SULT2B1 ENSG00000217862 CHCHD7 DLX3
ENSG00000276538 ANXA2R-AS1 LOC100507250 MRPS16 EIF2AK3-DT MIF4GD PDSS1 NUP93-DT LINC01298 MTNR1A PEAK1 RBM26 HCCS-DT ZNF487 KNTC1 RCSD1 SLC28A2-AS1 IMPDH2 DDX49 KLF5 RMND5B FTO MMS22L SMKR1 UGP2
TRIM15 PPIC MATN1-AS1 TPRA1 AMZ2P1 ENSG00000270299 DAGLA KHDC1-AS1 ZC3H12C UPRT RNVU1-31 RPS3 GATA2 PLA2R1 GTPBP8 RIN1 CDYL TRBV12-2 TRMT2B PDZK1 ENSG00000227080 ENSG00000228933 ENSG00000218018 ERC1 SUSD2
RPL30 MACF1 KDM4A AL592295.4 RPS11 BMI1 HTT-AS ENSG00000257135 FANCD2OS C1D PTPA ENSG00000230690 SLC39A1 ENSG00000223804 AC009560.1 AC020934.2 ATF2 SLC22A20P MRPL33 XPNPEP3 ENSG00000233918 LACTB2 PLCG1 ENTPD6 WDR87
SKOR1-AS1 IVNS1ABP ENSG00000236617 H2AC8 EIF4A1 SHARPIN VPS13D H2BC5 CD58 LINC00680 EIF4B PKD2 UBA5 FBXW11 TRMT44 SRSF6 ZNF526 ANKRD52 ATF5 ZNF706 MED27 AL121988.1 AC090791.1 GPIHBP1 CCDC71
ARMCX6 DHCR7-DT SFN PDLIM2 ENSG00000255144 AC024651.2 ZZEF1 C11orf58 EIF5A2 CENPF MZT2B SPINT1 ATL2 SLC44A3-AS1 NR0B2 ENSG00000259265 B3GLCT ARHGDIG MMRN1 RSPRY1 SAP30-DT BMS1 NUDT16 ZNF410 MIR17HG
MTND1P14 RAMP2-AS1 APC2 HOGA1 SERPINA1 TET2 ENSG00000259655 CD300LB SYK ZNF793 CD320 TRAPPC11 SNAI2 EBF2 TMEM204 ENSG00000255585 IRAG2 ENSG00000226243 FHOD1 ZNF540 ENSG00000275942 JPH4 RHPN1 AL355482.1 ALG9
NHERF2 CDKN2A SMPD4P1 EIF3B SYNCRIP ENSG00000227953 RUFY2 ENSG00000268797 BMAL2 LINC01979 ARL15 GNL1 ELOVL6 MPDU1 MSL2 GYPA RAPSN ENSG00000226886 PINK1 RNY4P37 ENSG00000241690 ALDH3B2 ENSG00000272476 MICB CHRNG
ELAC1 POLDIP3 AL592071.1 ENSG00000278952 TSPAN2 ASB2 NOP16 GOT1 AIFM3 CCT6B SPMAP2L DUSP4 LINC02623 ENSG00000275395 LY6E ENSG00000267852 NARS1 ALG12 CLPSL2 PRKCQ-AS1 USE1 ST6GALNAC4 ANKRD46 PLAGL1 PISD
FOXA2 C6orf120 GTPBP1 CD109-AS1 ATP2B1-AS1 UBAP1 ENSG00000264187 ENSG00000213150 C3orf18 ENSG00000279259 PIP5KL1 SAV1 DHFR2 SYN2 STAG3 CLCN1 RBM23 INTS1 SCAF11 ENSG00000244065 ENSG00000272762 SPAG9 MIR30A ENSG00000232546 HLA-L
DAPK3 ANKRD30B ST20 CYP24A1 ZNF518A ARPP19 ZNF445 KPNA5 ENSG00000229435 TMEM8B PIBF1 ISM2 CEP83-DT GLS IQCE GTF2IRD1 RNU6-312P MYO5B SYCE2 LCDR TOM1L2 AC018730.1 WASF2 ENSG00000280138 NFS1
MAPK9 YTHDC1 PIP4P2 LTBP2 NXNL2 LOC105374655 MYH9-DT RWDD4 ENSG00000280177 ZNF850-DT RNF207 RAB43 IGKV3-20 C3orf70 MBD5 FRAS1 MEFV LENG8-AS1 PMEPA1 PREPL MIR219A1 CFAP44 RPL9 FANCE ENSG00000225969
FAM107B DOCK3 NUPR2 ZNF83 AQP10 GINS2 RARG AC084082.1 INO80B INTS12 FAM111A PITRM1 LOC101927793 LMF2 ENSG00000204685 SFTPC AC006299.1 RNVU1-6 ENSG00000277602 IL20RA NPPC SLC25A23 ACOT13 PAM16 HDAC3
SPMIP6 MSL3 CLDN14 VAX1 GALNTL5 LINC02175 CCDC40 ENSG00000251461 HAUS2 ENSG00000220734 TMEM198 CCDC15 ENSG00000273345 FBXO16 LINC01770 IGFLR1 ENSG00000275515 VPS18 ARL13B TMEM132D ERG28 AC012313.9 NR5A1 ZSCAN18 NADSYN1
ZNF408 DNM1 ENSG00000188086 AC011374.1 ENSG00000272502 MZF1 ENSG00000258611 ATF1 LPCAT2 CD109 DHRS4L2 NKAP KAT2A RN7SL3 HOXD8 TYMP ZNF624 LOC101929470 LOC100505942 ENSG00000283602 AC017104.1 MAPK14 ENSG00000230731 ASCC3 SAC3D1
LGR4 SEPSECS REXO1 FZD4 TRPT1 SLC39A10 PLEKHA6 SRD5A3-AS1 ENSG00000277502 UBR4 AL049569.1 RBIS INSYN1 RGPD4 PDZD9 ENSG00000269547 DPH2 LMOD1 EOLA2 TMEM91 ENSG00000258881 CPLX1 EIF4EBP2 CRMP1 ENSG00000259251
CCDC112 GAD1 ENSG00000267986 MREG RNVU1-26 LINC03008 CMTR2 RRP9 ENSG00000247324 LINC01607 NDUFA1 BORA CTCFL ENSG00000248740 ADM2 INPP5E CD46P1 NCAPG RBPMS2 AL121944.1 LOC100419318 ENSG00000281039 GBX2 PTPN23-DT AF111169.3
TMT1A LRFN5 TMEM106C DOHH LZTS1-AS1 UBE3C SEMA5A TSPYL6 ZNF773 PRNP CCDC88C GEMIN5 PET100 NCCRP1 MIR648 AC087623.2 GGCT PDE4D LOC101927708 DNAJC10 DTYMK LOC100419928 REEP4 ENSG00000279048 GRPEL2
TTC31 NKTR TAB3 ARFGAP3 ENSG00000282206 UGT3A2 ARID4B RPS20P29 RNASEK MIR219B PPT2-EGFL8 FAM3C CLIC3 TRABD Telomerase-vert ENSG00000272994 LRRC37B CSNK1G1 WNT10A DHODH APRT UQCRQ CABP1 LOC100505985 LOC105369329
QDPR HEXA-AS1 AC104187.1 LINC03064 MIR4425 SIRPB1 NME4 ARL2BP SPATA1 AL353593.1 POPDC2 FSTL3 ENSG00000271443 IER2 CHIC1 HIBCH MIR4747 ENSG00000267417 AC008543.5 ENSG00000164616 GPRIN2 NONO RETREG3 ENO2 DENR
SRSF8 UBE2R2 IRAK3 CHML GSTM1 CLIC1 LRRC37A11P EFR3A BCRP8 ENSG00000274075 ENSG00000225486 RABL6 MYB CENPW ZBTB3 TMED10 CCL19 TIMM23 ATP9A LMNA PROKR1 CASKIN1 ZNF765 PDCD2 LINC01336
RPLP2 NSUN6 CAPN1 POM121L13P TRIM59 USP24 LSP1 UBTD1 ENSG00000271853 AC096536.2 ENSG00000250222 GSEC SPATA6L LRP4 KCNG2 CLN5 MAN2C1 ENG HDAC6 GADD45GIP1 SON AL138885.2 ENSG00000259699 ENSG00000279711 LINC00601
TCEAL1 PELO-AS1 ENSG00000231881 ESPN NTF3 CLNK MIR3678 ENSG00000267352 TTC29 ASPHD1 PHLDB2 CWC27 CCER2 FLRT3 FURIN NPY6R ISY1 LINC00383 KLHL26 HCG15 AC008403.3 TMEM79 GALK2 USP38 FNTB
LOC124902280 SPATC1L LPIN3 TECPR1 RCE1 AL596442.2 NBPF15 TEN1-CDK3 ENSG00000225806 TRGV1 ADAMTS16 ENSG00000232599 MIR3661 BDP1 DTX2P1-UPK3BP1-PMS2P11 AC139493.2 PLXNA2 LINC01635 EMILIN1 ZNHIT6 CYP20A1 FADS1 DNAH10 ZGPAT M6PR
EFHD2 IQCH-AS1 MC1R RAB9A KLC1 EPHB2 ENSG00000250762 AC006547.2 RPL7AP77 SLC44A1 RPS15AP16 SETD9 MRPL28 GTF2IRD2 ARID5B TMEM200C ATP23 RRAGC MANSC1 PRAMENP UBR7 PTPRH CSTB PRSS56 RNF169
ENSG00000224637 CX3CL1 NOTCH3 LEPROT ACTG1P25 TRAF3IP2-AS1 MKNK1 Z82243.1 SMC3 FOCAD-AS1 MYO7A UBA6 HLA-DOA GALR2 LOC107984948 CCDC80 CTNNA1-AS1 MT-TY ESYT2 PARP11 CTDNEP1 ENSG00000213076 AC020656.2 ZFP82 FGF13
NUDCD3 AOPEP BRD7 KNDC1 ARHGEF40 CCDC69 ENSG00000234629 AC011445.1 TLCD3B SLC25A14 AC023389.1 SSR4P1 PHIP SLC25A22 NPNT PEF1 ENSG00000275948 ING2 UGCG SMIM10L2B PRKG1-AS1 AL138831.1 GPR183 ESRRB PEX11B
KCNH8 RARRES2P5 ENSG00000230021 PMM1 HCG27 PAQR3 SAMSN1-AS1 LTBP4 FAM169BP SHROOM1 TPMT CXCL14 EFNA3 GTF2A1 NLGN4X ENSG00000246877 AL589739.1 NPL ZFP64 CACNA1E ZNF112 PDK1 ZNF695 ZFP14 MSN
GALNT8 ENSG00000215440 ENSG00000224110 ENSG00000248590 THG1L MIR425 SH3TC1 RN7SL672P ENSG00000227775 ENSG00000280426 ELOVL2-AS1 ENSG00000266473 PPP1R21 LINC02410 R3HCC1 CXXC5-AS1 GJA3 AC109322.1 CFLAR ARHGAP19 VAX2 ENSG00000171570 PLEKHH3 PTPRG-AS1 DNAJA2-DT
RPS18 RBM38 LINC00354 HECW1 AC127024.2 H2AC10P GDAP1L1 ELF3 PTGER1 MIR3677 AL080276.2 HENMT1 AL390254.1 PDRG1 YJU2 COL6A1 GRSF1 CASC3 TRO QRSL1 DDX59 G3BP2 SPATA31G1 FAM162B DNASE1L2
KLHDC8A ENSG00000272645 GDPD5 DNA2 AC099524.1 SLC8A1 RPS4Y1 ASGR2 SOX18 STRN3 LAIR1 CARD6 MBD3 NUP205 B4GALT3 OTUD3 CENPU PIK3C2A ALOX12 SLC29A4 TRBV8-1 TTC1 ENSG00000255835 SOCS6 ENSG00000267174
TRAM1 SLC12A5 PCDH17 TIGD1 CPEB1-AS1 LINC02633 CBY2 SHCBP1 KIAA1671 RNF144A HEATR3 LAMTOR5 DSN1 ADA2 RASA2 CSRNP2 ZNF782 PKD1P6 AC026726.1 NUP50-DT LYRM4 GPR156 MIR4326 SLC16A2 ANTXRL
SNAPC1 MTA3 AL009181.1 IL27RA CERT1 OGDHL FST ALKAL2 CEACAM7 UBA7 BHLHE40-AS1 GSTP1 RPS28 BUD31 NUMA1 CPA1 SOAT2 HMGN5 AL033528.2 E2F7 SULT1E1 HEATR5A AC022007.1 MLLT6 TVP23C-CDRT4
DDX21 KLHDC8B FAM43A DYRK1B KPNB1 FAM174A SIT1 DIRAS2 XKR6 SNHG12 PTPN2 LINC01551 SLC4A8-AS1 ABHD15 EMID1 NARS2 EPN2 ENSG00000255326 ENSG00000230695 SORT1 SCHIP1 HNRNPA0 AGBL2 CAT MTFR1L
ENSG00000258072 SHROOM2 HLA-H CLNS1A TNFAIP1 INPP5D GPRIN3 CDK6-AS1 CCDC171 FBXL12 PRRT3 ISCA2 LINC01569 IL36R HNF1A-AS1 SPEN-AS1 UHRF2 REEP5 ZFAT-AS1 ENSG00000250282 ZNF737 HTR3A MRPS24 ENSG00000223475 AC093249.2
IL18BP PDAP1 ZNF100 BST2 DRC7 L3MBTL1 SFXN4 CHRD ENSG00000275198 PRKG2 Z97652.1 VPS16 ENSG00000228293 RHOBTB2-AS1 CPE MEIS2 H1-1 PIK3CB ENSG00000283590 ATG9B PSMB5 CELF3 THEM4 SELENBP1 CHST10
LRRC63 ZNF785 SLC2A8 STXBP5-AS1 AC091271.1 SIRT3 FMC1 TMEM43 NHSL2 ENSG00000267905 MIR3936HG RRP15 SLC49A3 CEP83 CFAP68 P2RX5-TAX1BP3 TRBV4-1 LEFTY1 LIX1L CROCC SPOUT1 HMCES SV2C H2AZ2 BLVRA
MKRN3 C5orf15 AC005901.1 MELTF-AS1 AL928654.2 RNF216P1 LAMTOR2 HEBP2 PFKP-DT BLM ORMDL3 DUT-AS1 ENSG00000233246 TP53INP1 KCNJ2 BKGD ENSG00000235084 ARHGEF4 ELL CEP63 IFI16 FUT9 HOXC13-AS FBLN1 PCDH10-DT
RNU6-813P MIR25 PLTP RNF216-IT1 RNA5SP174 LRRC57 FOXL2 ENSG00000267952 ENSG00000260031 MYCT1 UGT2B4 MRPS11 BAZ1B C11orf97 TMPRSS4 MT1E MICAL3 ATP5MF-PTCD1 SLC2A12 EIF1B ENSG00000232756 CLCF1 ENSG00000266575 AL137026.1 TBR1
RNF151 VPS41 LINC00954 SPRED1 LOC105377329 DHRS4L1 SRCAP MIR326 CLINT1 RPL34-DT OSBPL8 MRE11 SPP2 NWD2 LOC124907880 FAM167A TNFRSF8 SAA4 KBTBD2 ENSG00000236677 DPYSL5 DNAH11 ULBP1 SLC27A6 TMEM182
H2AC7 LOC105372710 ZFAND5 AC093865.1 RAMAC ENSG00000215094 MARCHF5 TXNDC17 AC004839.2 OSGIN2 ABHD2 IL2RB CERS4 CPT1B ZNF680 GPHN MIR6760 TMEM42 ENSG00000182621 ENSG00000257767 RIPK4 SURF2 PALS1 CDH23 KPNB1-DT
ENSG00000224458 ENSG00000271991 ZBTB14 SNORA21 ADAD2 VAPA RELL2 SH3RF3 ZBTB47 ENSG00000224629 LOC124901582 CSRNP3 AC026691.1 SKOR1 PHLDA2 IRX4 BBX PSMC4 DDAH2 DMAC2L FLT4 AC012306.2 CEP55 ABHD18 FBXL13
ZFY CNN2 SLC37A1 PLCD3 SPATA20 CCDC150 DYNC2I1 CCN5 RNA5SP293 GBP1 SLC44A3 MSH3 NEK4 SERTAD4 HOXD13 FUT4 ZDHHC8 ENSG00000203497 VPS9D1-AS1 MKX EPB41L3 SLC7A11 ARL3 ENSG00000233797 ROM1
CD300LG AC104564.2 ANXA5 SOX13 RMC1 GDF2 DCST1 PPP1R12B LSM14A AC106739.1 SCART1 GPATCH8 PCNX1 KIF26B ENTREP2 FAM131A PACRG TCIM PAAF1 ENSG00000234695 RIIAD1 AC116021.1 CACNG4 SMARCB1 KCNJ8
LOC122455340 COG8 N4BP1 FAM162A SHC2 BBS9 APEX1 REEP6 AP000944.1 MRPS17 LRRC51 STXBP1 NCBP3 ENSG00000245330 ARL5C TEN1 ENSG00000213297 AC025262.1 ENSG00000256377 MICU2 BHLHA15 P3H2-AS1 NCAPG2 AC006213.2 TTPAL
KIF23-AS1 MBNL1 AK5 MIR124-3 PGM2L1 ENSG00000267299 LINC02281 LOXL3 SMARCA1 AC013726.1 ENSG00000268186 DPH5 CD48 CADM4 GDE1 CSNK1G2 SIX3-AS1 CCNJ PSMD6 AC006159.2 DENND2B MIR4522 SYNC HLA-B NOMO2

Factor: TAF1 (TATA-box binding protein associated factor 1)
